GO term: regulation of epithelial cell differentiation involved in kidney development
Species: Mus musculus
Database: Gene Ontology annotations
Description: Any process that modulates the frequency, rate or extent of epithelial cell differentiation involved in kidney development.
Identifier: GO:2000696
Parent terms: is a regulation of epithelial cell differentiation
Regulates: regulates epithelial cell differentiation involved in kidney development
Child terms with annotated genes: regulation of mesenchymal to epithelial transition involved in metanephros morphogenesis (9); regulation of nephron tubule epithelial cell differentiation (12); negative regulation of epithelial cell differentiation involved in kidney development (6)
Aspect: biological process
Evidence codes: IEA electronic annotation; ISS sequence or structural similarity

Genes annotated directly (1):
- Prkx (protein kinase, X-linked): involved in, ISS; IEA

Further genes annotated to more specific terms (18):
- Stat1 (signal transducer and activator of transcription 1)
- Prom1 (prominin 1)
- Cited1 (Cbp/p300-interacting transactivator with Glu/Asp-rich carboxy-terminal domain 1)
- Lhx1 (LIM homeobox protein 1)
- Lif (leukemia inhibitory factor)
- Pax8 (paired box 8)
- Gata3 (GATA binding protein 3)
- Fat4 (FAT atypical cadherin 4)
- Wnt9b (WNT family member 9B)
- Ctnnb1 (catenin beta 1)
- Wwtr1 (WW domain containing transcription regulator 1)
- Mmp9 (matrix metallopeptidase 9)
- Osr1 (odd-skipped related transcription factor 1)
- Pax2 (paired box 2)
- Sall1 (spalt like transcription factor 1)
- Yap1 (yes-associated protein 1)
- Gdnf (glial cell line derived neurotrophic factor)
- Cd24a (CD24a antigen)
